Disease: Ferrochelatase deficiency
Species: Homo sapiens
Database: DisGeNET, curated associations
UMLS: C0349426
Class: Disease or Syndrome

Associated genes (4):
- AREG (amphiregulin): score 0.30; CTD; 1 papers
- BTC (betacellulin): score 0.30; CTD; 1 papers
- EREG (epiregulin): score 0.30; CTD; 1 papers
- FECH (ferrochelatase): score 0.30; CTD; 6 papers
